microRNA set: SEC61A2
Species: Homo sapiens
Database: miEAA, miRTarBase mature

microRNAs (15):
hsa-miR-16-5p, hsa-miR-181a-2-3p, hsa-miR-182-5p, hsa-miR-26b-5p, hsa-miR-30a-5p, hsa-miR-30b-5p, hsa-miR-30c-5p, hsa-miR-30d-5p, hsa-miR-30e-5p, hsa-miR-4286, hsa-miR-4495, hsa-miR-4539, hsa-miR-4724-5p, hsa-miR-6802-3p, hsa-miR-7158-3p
